# 4-hydroxy-4-methyl-2-oxoglutarate aldolase activity

Organism: Pseudomonas aeruginosa PAO1
Source: Gene Ontology annotations
Aspect: molecular function
Evidence codes: IEA electronic annotation

Catalysis of the reactions: 4-hydroxy-4-methyl-2-oxoglutarate = 2 pyruvate, and 2-hydroxy-4-oxobutane-1,2,4-tricarboxylate = oxaloacetate + pyruvate.

Genes annotated directly (1):
- PA1772 (ribonuclease activity regulator protein RraA): enables, IEA

Identifier: GO:0047443
Parent terms: is a oxo-acid-lyase activity
